Organism: Drosophila melanogaster
Source: Alliance of Genome Resources disease annotations
Evidence codes: IEA electronic annotation

Associated genes (15):
- alphaTub84B (alpha-Tubulin at 84B): implicated via orthology, IEA based on TUBA1C (Hsa)
- alphaTub84D (alpha-Tubulin at 84D): implicated via orthology, IEA based on TUBA1C (Hsa)
- alphaTub85E (alpha-Tubulin at 85E): implicated via orthology, IEA based on TUBA1C (Hsa)
- Cdc23 (Cell division cycle 23): implicated via orthology, IEA based on Cdc23 (Mmu)
- CG31687 (uncharacterized protein): implicated via orthology, IEA based on Cdc23 (Mmu)
- CG8197 (uncharacterized protein): implicated via orthology, IEA based on NLRP7 (Hsa)
- dap (dacapo): implicated via orthology, IEA based on Cdkn1b (Rno)
- gcm (glial cells missing): implicated, CEA (P{PZ}gcm<rA87>|P{GawB}gcm<rA87.P>) PMID:27886257; CEA (P{GawB}gcm<rA87.P>) PMID:27886257; CEA (P{lacZ}gcm<34>) PMID:27886257
- Hsc70-3 (Heat shock protein 70 cognate 3): implicated via orthology, IEA based on HSPA5 (Hsa)
- Hsp83 (Heat shock protein 83): implicated via orthology, IEA based on HSP90AB1 (Hsa)
- Mettl3 (Methyltransferase like 3): implicated via orthology, IEA based on mettl3 (Dre)
- Mos (Mos oncogene): implicated via orthology, IEA based on MOS (Hsa)
- pAbp (poly(A) binding protein): implicated via orthology, IEA based on PABPC1L (Hsa)
- pch2 (pachytene checkpoint 2): implicated via orthology, IEA based on PCH2 (Sce)
- tefu (telomere fusion): implicated via orthology, IEA based on Atm (Rno)

Further genes annotated to more specific terms (110):
- tous (testes of unusual size)
- CG15143 (uncharacterized protein)
- RpL10 (Ribosomal protein L10)
- CG6769 (uncharacterized protein)
- CG7276 (uncharacterized protein)
- slo (slowpoke)
- ORY (Occludin-Related Y)
- shu (shutdown)
- Xrcc2 (X-ray repair cross complementing 2)
- CG7656 (uncharacterized protein)
- Fancm (Fanconi anemia group M helicase)
- B52 (B52)
- klhl10 (kelch like family member 10)
- stl (stall)
- Septin4 (Septin 4)
- CG30268 (uncharacterized protein)
- CG6059 (uncharacterized protein)
- Dhc1 (Dynein heavy chain 1)
- Lar (Leukocyte-antigen-related-like)
- Inos (myo-inositol-1-phosphate synthase)
- Arp53D (Actin-related protein 53D)
- Rnp4F (RNA-binding protein 4F)
- Taf4 (TBP-associated factor 4)
- sona (sol narae)
- dmrt11E (doublesex-Mab related 11E)
- CG15145 (uncharacterized protein)
- CG11449 (uncharacterized protein)
- CG15144 (uncharacterized protein)
- Seipin (seipin)
- CG6659 (uncharacterized protein)
- papi (papi)
- Gcna (Germ cell nuclear acidic peptidase)
- Gp93 (Glycoprotein 93)
- CG10958 (uncharacterized protein)
- tbrd-1 (testis-specifically expressed bromodomain containing protein-1)
- hdm (hold'em)
- CG32819 (uncharacterized protein)
- CG14325 (uncharacterized protein)
- Dhc98D (Dynein heavy chain at 89D)
- CG7560 (uncharacterized protein)
- Taf7 (TBP-associated factor 7)
- CG32668 (uncharacterized protein)
- CG32820 (uncharacterized protein)
- drongo (drongo)
- ERR (estrogen-related receptor)
- Mad (Mothers against dpp)
- GlyT (Glycine transporter)
- kl-3 (male fertility factor kl3)
- SA2 (Stromalin 2)
- nenya (nenya)
- Gp210 (Glycoprotein 210 kDa)
- Caf1-55 (Chromatin assembly factor 1, p55 subunit)
- cid (centromere identifier)
- CG11322 (uncharacterized protein)
- CG13436 (uncharacterized protein)
- CG34124 (uncharacterized protein)
- kl-2 (male fertility factor kl2)
- CG6770 (uncharacterized protein)
- Dnali1 (Dynein axonemal light intermediate chain 1)
- CG17687 (uncharacterized protein)
- U2A (U2A)
- bel (belle)
- CkIIalpha (casein kinase IIalpha)
- ssp3 (short spindle 3)
- DZIP1 (DZIP1)
- spag4 (sperm-associated antigen 4)
- Pp4-19C (Protein phosphatase 19C)
- Pop2 (Pop2)
- Atg4b (Autophagy-related 4b)
- Rca1 (Regulator of cyclin A1)
- CG6614 (uncharacterized protein)
- Cnb (Centrobin)
- Yip1d1 (Yip1 domain-containing 1)
- Pdha (Pyruvate dehydrogenase E1 alpha subunit)
- CG2694 (uncharacterized protein)
- spn-E (spindle E)
- CG5359 (uncharacterized protein)
- Ercc1 (Ercc1)
- CG7251 (uncharacterized protein)
- dop (drop out)
- CG7352 (uncharacterized protein)
- CG7024 (uncharacterized protein)
- sfl (sulfateless)
- Poc1 (Proteome of centrioles 1)
- CG13243 (uncharacterized protein)
- CG10064 (uncharacterized protein)
- aurA (aurora A)
- Cep135 (Centrosomal protein 135kDa)
- CG8613 (uncharacterized protein)
- armi (armitage)
- CG18266 (uncharacterized protein)
- fs(1)h (female sterile (1) homeotic)
- CG5882 (uncharacterized protein)
- bigmax (bigmax)
- SA1 (Stromalin 1)
- ftz-f1 (ftz transcription factor 1)
- CG14011 (uncharacterized protein)
- nanos (nanos)
- gek (genghis khan)
- sm (smooth)
- faf (fat facets)
- Prestin (prestin)
- Dnaaf5 (Dynein axonemal assembly factor 5)
- narya (narya)
- Dhc62B (Dynein heavy chain at 62B)
- CG30275 (uncharacterized protein)
- Oseg6 (Outer segment 6)
- Dhc93AB (Dynein heavy chain at 93AB)
- Ktch (Ketchup)
- nis (no individualized sperm)

Disease: infertility
A reduced or absent capacity to reproduce.
Identifier: DOID:5223
Synonyms: male and female infertility; reproductive sterility; sterility; sub-fertility; subfertility
Parent terms: is a female reproductive system disease; is a male reproductive system disease
Child terms with annotated genes: male infertility (110)
